Organism: Homo sapiens
Source: Human Phenotype Ontology gene annotations

Genes with this phenotype in their diseases (3):
- COL2A1 (collagen type II alpha 1 chain): spondyloperipheral dysplasia (OMIM:271700, 1/1)
- GNAS (GNAS complex locus): Pseudopseudohypoparathyroidism (ORPHA:79445, occasional)
- HOXA13 (homeobox A13): hand-foot-genital syndrome (OMIM:140000, 1/1)

Phenotype: Short distal phalanx of the 3rd finger
Hypoplasia (congenital reduction in size) of the distal phalanx of the third finger.
Identifier: HP:0004180
Synonyms: Hypoplastic/small distal phalanx of the 3rd finger; Short distal phalanx of the third finger; Short outermost bone of the middle finger; Short terminal phalanx of middle finger
Parent terms: is a Aplasia/Hypoplasia of the distal phalanx of the 3rd finger; is a Short 3rd finger; is a Short distal phalanx of finger
